Transcription factor: ATF7 (activating transcription factor 7)
Species: Homo sapiens
Database: ChEA3, ReMap ChIP-seq library
Content: genes near the strongest ChIP-seq peaks of the factor, merged over experiments

Putative targets (1448):
LRRC25 JUNB TRIB3 MIR3189 MIR5684 PRDX2 TRIM7 MALAT1 LINC01962 RNASEH2A NOS3 KCNH2 HOXB8 HOXB6 HOXB3 IRF2BP2 LINC01977 MIDN ATP5F1D ZFTRAF1 KIFC2 HOXB9 BHLHE40-AS1 SMAD7 FTL
BHLHE40 CBARP GDF15 TRIM41 MIR4638 HOXB-AS4 ICAM5 HOXB5 BAX BBC3 CIRBP SSBP4 ACTB NRSN2-AS1 PPM1N FOSB RTN2 ICAM4 ZFP36 RNA5SP478 RASIP1 TONSL NRSN2 IZUMO1 MIR4530
FOXH1 TMEM107 BORCS6 MIR6088 ERCC1 H2BC12 PER1 MAST1 H2AC12 VAMP2 SNORD118 RTBDN MIR3143 H4C9 MIR196A1 LINC01556 CCDC9 PIM1 CBX8 SLC26A1 ZMYND8 VASP PPP1R16A PLEKHG2 TXNIP
CBX4 HOXB7 DLGAP1-AS2 SIRT7 IDUA DGKQ TECR H2AC11 H2BC11 PPFIA3 C19orf73 MAFG MILIP RNU7-107P PCYT2 CLDN9 MIR661 RAB11FIP1 TNFRSF12A SYT5 CLDN6 MIR3190 CA11 THOC6 HCFC1R1
DNAAF3 DLG5-AS1 PIDD1 SNORA52 RPLP2 DLG5 FUT1 CCDC88B MIR7155 FGF21 PNPLA2 ZGLP1 MAP1LC3B2 ZFYVE28 HOXB4 CFAP99 TONSL-AS1 MIR10A FTH1 RHOG SLC10A3 RN7SL697P RPL13A AURKB FLT3LG
SNORD32A H2AC13 NTMT1 H2BC13 LIN7B REXO1 H3C10 SNORD33 LINC00173 TNNI3 SNORD34 GIPC1 UBL4A SNORD35A PLEC DBP FSCN1 ID3 KLK1 SNORD83B MIR6883 H3C4 PIH1D1 PTP4A2 ALDH16A1
H2AC14 KLF16 MIR6893 H2AC7 MIR6794 H2BC14 TMEM277P H2BC7 GPR84 MAMSTR PMAIP1 SERTAD1 MLLT11 SH2D3C MINDY1 PRUNE1 FAAP20 SNORD83A DLGAP1-AS1 MED29 BEST1 CPED1 PAF1 CRACR2B C19orf48P
ZNF385A ADAMTS14 CXXC5-AS1 CITED4 MAZ PRRT2 ICAM1 LINC00880 EFNA3 MIR4492 PRKAR2B RHOF UBC RPS11 C1orf56 MIR5188 IER2 STX10 TAPBP NPB LINC01816 H4C5 SERTAD3 LINC01089 SCYL1
HSPA1L HSPA1A SNORD88C PHF23 SETD1B SERPINB6 LINC00656 FGFRL1 H4C4 GABARAP CIC PEAR1 ZNF627 FAM78A FAM110D CDC37 H4C11 ELOF1 CXXC5 SNORD28 SNORD30 SNORD22 PTTG1IP SNORD27 UPK2
SNORD35B SNORD26 RN7SL284P SNORD25 FDX2 SNHG1 SLC3A2 INAFM1 LINC01011 NQO2 ERF BCL9L CIRBP-AS1 H2AX TRIM27 PIP5KL1 PDE4A SNORD43 RGL2 ST6GALNAC4 MIR3188 JUND STAT5A SLC25A22 SNORD88A
MIR4761 LSM2 MIR5189 SNORD88B MIR639 IFITM3 MIR145 FOSL1 DNAJB1 BEST2 VEGFA HMBS MIR6782 ZBTB22 EFNA4 MYH9 NFE2 COPZ1 PAGR1 BACC1 PANO1 MIR223 CCDC85B CLIC1 CD151
MSH5 DDIT4-AS1 MSH5-SAPCD1 PPP1R18 RNASEK-C17orf49 DPM2 RNF187 SESN2 RNASEK HSPA1B HRC ALOX12-AS1 DVL2 RNU7-1 PFKFB2 BICDL2 PTPN6 DDIT4 ARID3A C12orf57 BNIPL SLC16A5 LINC00324 RPL3 NOL3
RNU6-927P KISS1R FHOD1 FIBP HOOK2 TNNT1 MIR195 FAM3A AP2S1 LAGE3 MIR497 MIR150 SNHG15 ATXN7L3 MIR4666A ELP5 NEAT1 C1orf116 RBCK1 RNU6-884P NRM TMUB1 CDK9 MIR143 BTG2-DT
VPS28 SNORD96A ARMC7 MIR3960 CTDNEP1 BTG2 OSM EXOC3L4 SLC17A7 C9orf50 SNORA9 ST6GALNAC6 FASTK LINC00870 SULT2B1 ARRDC2 FOS STIM1 HSF4 H4C12 CASP8 UBTF AGAP3 MIR497HG KIF22
SLC29A1 GSK3A IGF2R MIR4505 PRCC TJP3 ALYREF FLNC NAPSA PDIK1L TUBB DDAH2 ESYT1 ZC3H10 RNA5SP240 FAM174B DHDH MAFK ITGB1-DT R3HDM4 LINC00184 HDAC7 ID1 RPL41 PTPN7
MDC1 WDR18 ADAMTSL5 KLF6 PKN1 PYCR1 MIR4687 ANAPC11 LINC02354 H2BC26 PPP1R14B ZBTB38 TRPM4 MISP3 MIR1199 TUSC2 H2AC25 GLRX5 KLK15 RPS6KA4 SNORD95 SCARNA13 MRPL24 ATG9B ZBTB7B
IL40 GREP1 TNRC18 HYAL2 TLE6 MATCAP1 ANXA9 ITPR1 FAM187B PRKCZ-AS1 VARS1 ITPR1-DT MIR3128 WDR74 RNU2-2 FKBP2 DMBX1 PRDX5 TRMT112 SNHG10 H2BC8 MIR3193 LRRC71 TMEM138 C2CD2L
CDKN1C BCL6B H2AC8 IQCN NKG7 CLDND2 TXNDC2 RTN4 CDC42SE1 TRADD MIR6834 CYB561A3 HES1 NTN5 SNHG32 SYNGR3 TMBIM1 PTP4A3 RN7SKP249 H2BC6 LINC01220 CUTA GABPB2 SACK1F FBXL8
C1orf232 PCBP1-AS1 RN7SL709P RCSD1 WDR46 MDC1-AS1 PRX ETFB RASSF1-AS1 LINC00963 MVP DDX39A ADAMTSL4 RNA5SP468 NHSL3 CCND3 LINC00677 PLPP7 PFDN6 FRMD8 SNORD48 SYNGAP1 TAF8 HJV PLCB3
MIR23A ISG15 DNASE2 LTBP4 LAPTM5 EML2-AS1 GFER NOXO1 MIR27A SMAD3 DDR1 JARID2-AS1 DAXX CDT1 GRIN3B MIR24-2 PTGER1 IFITM1 ARHGAP17 DDR1-DT RNU6-1243P EML2 MYMX TNFAIP2 MYO1G
SLC9A5 FCGRT ZP3 HES4 ISG20L2 PHF1 YOD1 JARID2 DRAXIN FBXL18 MAD2L2 ZNF358 MIR4257 INAFM2 ARMC5 METTL25B ABCA7 CLDN7 ZNF213-AS1 LENEP ZNF593 H2AC4 PALM3 MFSD12 MIR330
H3C2 RPL18 MIR6855 NAT14 PLP2 ARHGEF19-AS1 NR2F6 HMG20B RN7SL688P SNORD3J RNU6-850P SPHK2 PCSK4 REEP6 CDC42BPG RNU6-384P ADAM15 VEGFB TMEM184A SLC25A45 LINC01353 ABCB8 RASSF1 ACP4 ZNF628
MIR200CHG HYAL1 LINC01993 E2F1 KMT5A ZMYND10-AS1 ARID1A ALDOA EGFL8 PPT2-EGFL8 TAGLN2 SSC5D MTCL2 ZNF213 PLPPR2 LINC02457 SACK1A PPT2 MIR6873 MIR200C FLAD1 PDLIM7 HNRNPF PRRT1 DHRS13
FLOT2 LTBP3 JUP ANO8 GTPBP3 RNU6-471P SAPCD1 RNA5SP392 EHF AGRN MFRP SNORA28 TMC6 LINC01094 MIR141 RNU6-930P LINC01983 RN7SL353P SNORD52 DDA1 NFIC FAM174C EXOC3L1 ZNRD2-DT ZNRD2
ABHD8 E2F2 ZFPM1 PRSS16 ZNF511 MRPS2 ARL8A TUBB2A PPP1R26-AS1 IER3 ARHGEF19 TGFB1I1 MIR6721 H4C2 DNAJC4 P3H4 MIR4420 RN7SL836P FKBP10 UBALD2 TUBGCP2 CLCN6 ZNF511-PRAP1 SAPCD1-AS1 EIF5
FAM89A FAM89B HNRNPA1 DHH PIEZO1 TBL3 CCM2 MADD CBX5 SLC67A1 IER3-AS1 SKIDA1 CNN2 DUSP1 LINC02255 HOXB-AS1 SDF2L1 FLOT1 H2BC5 HEXIM1 ARHGAP45 HSP90AB1 PPP2R2D PPP1R26 H2BC3
H3C3 GIPC3 PRICKLE3 MIR1181 RTN4RL2 PA2G4 EHD1 INSRR CMBL JSRP1 RN7SL649P OAZ1 OR2V2 HOXB2 DCST1-AS1 ST6GAL1 SUMO3 PIERCE1 PTPN1 MLLT10 PLCB2 LINC01970 ATF4 LINC00885 MROH6
MYADML2 TFR2 MTHFR RNU6-2 H1-4 ZNF77 CDHR2 TBC1D14 CDK5 TMEM259 IER5L MMP25 TMC8 MYRF EEF2K SLC4A2 CTSW H2BC15 SRXN1 CASTOR1 PEX11G TMCC2 C1QTNF5 MIR612 E2F4
CCDC106 CBFA2T3 GADD45A RN7SL744P LINC01484 C5AR1 STAT5B SOX12 LIM2 CD7 UNC45A PPP4C CEND1 LDB1 NAPRT UQCC3 MIR4258 MCOLN1 VPS11 GLI1 C10orf95 MRPL4 MAGIX ZNF580 ZNF581
NES ARVCF ACP5 TMUB2 RNF151 KLF1 PTBP1 LBHD1 ITPRIP RNU6-950P H2AC15 FLYWCH1 SLC68A1 PRCD P2RX7 TANGO2 HEMGN NECAB3 CKS1B ZMYND10 TUBA4B LRRC41 ASB16-AS1 UQCRH H1-2
RNU6-560P MRFAP1L1 DDB1 GMFG SAMD4B MAN2A2 SACK1E HOXB-AS3 SHC1 MXI1 HOXB1 C10orf95-AS1 MIR4692 ARAP1 STARD10 ZNF205 ZSCAN10 FURIN MIEF1 SNORA78 BABAM1 ASIC4 SNHG9 RPS2 SLC2A4
ATP6V1G2 FOXO6 TMSB4X ISOC2 EHBP1L1 CCDC116 TRPT1 SEMA6B TSPAN14 SCARB1 ANKMY1 HMGA1 SUPT4H1 HOXB-AS2 BLOC1S4 RACK1 GALK1 UBXN1 MRPL34 MOSPD3 NR1D1 PIP5K1C NUDT22 DENND4A H3C6
HYAL3 LTA TMEM205 NAA80 NFKBIL1 RN7SL684P NAGLU HES7 LINC02086 LY6G6C SERPINH1 MIR324 RNU6-131P H4C8 GPR32 ATP6V1G2-DDX39B RAB3D EMILIN1 SCARNA12 C19orf84 GRINA TIFAB SNORA64 CPEB4 PEAK3
RASGRP4 GDPD5 OST4 AP4M1 MIR6835 VWA7 SNORA57 GIPR PCOLCE-AS1 MCM7 CSKMT RNPEPL1 NAB2 IRF2BP1 C11orf98 LINC02212 SNORA10 RBP5 MIR192 BTN3A2 LINC01354 DPAGT1 CERS2 RN7SL471P TLCD1
MIR106B MIR93 MIR25 MIR194-2 NACC1 YDJC RNU6-485P ELF4 EIF3I MIR146B CUEDC2 USP21 MIR4688 MAP2K7 CYB561D2 TMEM234 TIGD3 SLC67A1-AS TRMT1 RN7SL215P DLGAP4-AS1 TGIF2 MRPL35 TXN2 PKMYT1
IFITM2 MIR4745 ZNF784 NT5DC4 HCG20 LIF GPRC5C LINC01270 ABT1 RN7SL156P CLSTN3 MIR148B GET3 NPRL2 NEMP1 DYNC2I1 HDDC3 SLC6A6 TGIF2-RAB5IF RNU6-1138P DBN1 RPS3 ASIC3 ATP6V0C AGBL5-IT1
DHX16 RNF44 TMEM273 TNFRSF8 CCDC9B AGPAT1 ANKLE1 USHBP1 CCDC159 PCOLCE C19orf25 ARHGDIA PLCD3 SPACA4 S100P ZG16 CNN1 POLR2L STON2 APRT GBA1 PLCB2-AS1 TMEM208 RNF5 HROB
FBXL9P MIR4736 FAM20B NEK8 COPS6 CSRNP1 ZNF572 PLEKHF1 ARRB1 SECTM1 ABHD5 STUB1 SNORD15A JMJD8 DCTN2 ITGA5 CRABP2 PSAP TSPAN4 LMBR1L RN7SKP186 MDK HM13-AS1 LMNA SBNO1
MIR8072 AP3D1 DOT1L TIGD5 BCR HSD17B1 GCDH EPB41 ACBD4 SP1 RN7SL811P PPOX ZFP36L2 ATN1 TNF SKI GNG8 FES THRB HSD3B7 RALGDS H4C1 CREB3L2 STX5 MIR4738
RNU6-9 RHBDF1 TRIR SPN HDAC5 DCANP1 NDUFB10 SDC3 SPMIP3 ZNF598 SAXO5 MED16 UNK VILL IFRD2 NPW RN7SL862P EEF1D PSMG3-AS1 C19orf67 SLC38A2 DDX39B FPGS ANO10 DLG4
LRRC8E RNA5SP124 AGBL5-AS1 AKR1D1 PRR36 DDX39B-AS1 LYL1 YJU2B ABHD17A DOK3 MPG LINC01271 ST3GAL2 INHBE SP7 RN7SL466P MMP25-AS1 IMMT SREBF1 MIR301B HEXIM2 MIR1237 GLB1L RN7SL174P PPRC1
STK16 SNORD15B MPIG6B SH2D6 CREG1 MINCR RNA5SP463 CAPG RHBDL1 MIR142 TLCD3B MEX3A U2AF2 RN7SKP259 RAB3IL1 BCOR SLC2A1-DT BCL3 ALOXE3 RCE1 LINC02481 ZFP36L1 MIR6833 MIR130B MIR194-2HG
SLC2A1 MIR6729 LINC01126 SNORD4B AMN1 WDR24 ADAM8 C11orf68 FADS3 KIF5A THRB-AS1 EPHB4 CLVS1 LINGO3 PPP1R13L DRAP1 CHD4 HMGN1 SNORD42A CALY TNFRSF10B LRRN4CL MIR6875 TENT5B MIR190B
KHK MIR642A TRIP6 UFC1 RN7SL566P LINC02175 POLR1G KCNC3 CLIC4 GYS1 RNF26 SNORD84 CYGB RNU1-52P RPS16 SLC12A9 PHB2 GMPPA YBX2 UBAC1 GSDMD TNRC6B SLC25A25-AS1 IL32 PSMG3
USP2 RUVBL2 H3C1 MIR4640 EMG1 H3-3B RAB8B DGKZ TMEM198 USP2-AS1 PYCR3 ZNF512B SUPT5H RNA5SP448 S1PR4 TRAF4 CHPF SNORD4A GATA2-AS1 ALOX12 FXYD1 LINC01686 RYR1 CAVIN2 TRDMT1
DDX41 RN7SL473P CYB561 SLC35G6 GFY ZMIZ1-AS1 RNA5SP341 CLN8 H2AC6 ZMIZ1 LGI4 H2BC4 CNPY4 SIMALR TPM3 CYP11A1 WSB2 RNVU1-34 TAF6 ST8SIA6 C10orf55 RPL3L KAZALD1 ABALON LPAR5
SWSAP1 EFEMP2 PTH2 TOR2A CTDSP1 RNU6-194P PERM1 DUSP5 FXYD7 MIR6513 ACTL10 CNKSR1 RN7SL385P PLPPR3 MIR3187 LINC02692 PTGDS NANOS3 RNU1-22P B4GALT3 NCLN MIR589 LGALS1 PLXND1 ORAI2
ERBB3 RHOT2 CSNK2B FUT2 SNHG16 RN7SL600P PRKCB CAPN10-DT CAPN10 ZSWIM8 SLC49A3 MIR8085 F11R FLYWCH2 MLLT6 ESRRA VAPA MIR152 GPANK1 APOLD1 RN7SL219P ZNF696 MIR4779 MRPS10 ELMO3
GPR137 TUBA4A YWHAG PLK5 LITATS1 OCEL1 GAPLINC DUSP28 ENTREP3 ZC3H12A STOML2 AZU1 EPAS1 KCNN4 PIM2 IBA57 SNORD1C STX1A DCDC2B MRPS18A IBA57-DT USP3 LINC01413 EPHA2 MARS1
TNFAIP3 SCRT2 AMDHD2 ACADVL SYP-AS1 SMIM29 P4HB ATG16L2 GATA2 SHISA7 SNORD42B CHCHD1 NME4 COPZ2 POLR2E NDUFV1-DT NDUFV1 TGFBR3L TSPOAP1 OR6S1 MIR765 RNU1-108P CLEC11A LITAF FLNC-AS1
HAPLN2 SHKBP1 MACC1 BLVRB OTUD5 LTB LINC02570 PSD ATP6V1F BCL2L1 TMEM134 ATP5IF1 RNU6-487P LY6G6D AGTRAP CSNK1D PTPRS XPO7 SRRT PTMS SLC5A2 ACTL6B VCL MIIP KRT15
CHRNB1 PRMT1 RNA5SP449 LINC02574 SLC39A4 TGM2 DECR2 PRPH DNAJB2 C6orf47 COL15A1 PTGIR ADGRF3 SNAPC2 DCST1 CDH24 HDGF DCST2 GPR152 STX1B ACP2 HIBCH CYRIB SPTBN4 GLI4
ZNF3 FCRLB SYP CABP4 LIF-AS1 PSMB11 LY6G5B SH2B3 LINC02265 RNU6-722P C5AR2 ADAMTSL4-AS1 ANKRD13B RN7SL265P MIR4734 CHRM4 GP1BB RNASE11 MBLAC1 PYGM INPP1 UCKL1 RAC2 RPL23A MIR6829
MARK3 RPS19BP1 DLL3 B3GNT9 RNU6-761P RNU1-125P MIR6124 MIR6510 MIR1469 MSL1 IL6 TRIB1 SMIM1 LY6G6E ATOSB MIR4647 MBD6 DAND5 AGBL5 MIR328 AGER DDIT3 EEIG1 SNORD1B KBTBD8
ATP2A3 QPRT GUK1 CD82 ANKRD9 NR1H3 KRT19 RHOH C1RL MIR4284 GIT1 ZNF683 MIR3692 NOL12 IQCC MIR26B HMGN4 SEPTIN5 MAST3 BCAT1 RNF24 MIR1260B METRNL SAMD1 CDKN1B
CORO6 PRAP1 MIR22HG WDR81 H1-1 SNORD1A PSMB5 TMEM167B TLDC2 BICDL3P PLEKHG4 NR1H2 SLC12A9-AS1 DVL3 LRFN1 LINC02489 ATP2B4 SNORD117 FBXL16 MCL1 IL12RB1 HRAS MLF2 FALEC ELP6
FPR3 LINC02288 LRRC56 RAB34 NR4A1 LINC00243 MUC4 SGMS1-AS1 RGS16 TSLIG3C CTXN1 PPP1R9B TMEM245 EIF5A B3GALT4 H1-3 CBX2 HCG15 RN7SL750P MIR616 HCG14 LINC01975 SEMA4A LYPD3 C6orf47-AS1
LCNL1 KLHL6-AS1 SEMA4C SMIM3 MIR6887 CYC1 ZBTB4 PSRC1 VIM POLD1 LBH ABHD14A-ACY1 CREB3L1 PCBP4 MIR5787 CORO1B CCRL2 PRR19 LRFN4 POLR2A RNU7-38P KIFC1 CHD2
